Organism: Mus musculus
Source: Rat Genome Database disease ontology annotations
Evidence codes: IAGP association of genotype and phenotype; ISO sequence orthology

Genes annotated directly (7):
- Cbx2 (chromobox 2): ISO from ClinVar PMID:25741868
- Chd7 (chromodomain helicase DNA binding protein 7): ISO from ClinVar PMID:25741868
- Dhh (desert hedgehog): IAGP from MouseDO | susceptibility, ISO PMID:11017805
- Dmrt1 (doublesex and mab-3 related transcription factor 1): ISO from ClinVar PMID:25741868
- Dmrt2 (doublesex and mab-3 related transcription factor 2): ISO from ClinVar PMID:25741868
- Nr5a1 (nuclear receptor subfamily 5, group A, member 1): ISO from CTD PMID:10369247
- Sry (sex determining region of Chr Y): ISO PMID:2247151; ISO from CTD PMID:27576690; ISO PMID:8257986

Further genes annotated to more specific terms (14):
Akr1c21, Akr1c6, Cyp11a1, Dhx37, Gata4, Map3k1, Nr0b1, Ppp2r3c, Scn2a, Slc35a2, Sox9, Stat1, Wt1, Zfpm2

Disease: 46,XY complete gonadal dysgenesis
A gonadal dysgenesis that is characterized by a normal 46,XY karyotype along with a progressive loss of germ cells on the developing gonads of an embryo.
Identifier: DOID:14448
Synonyms: 46,XY DSD/46,XY CGD; 46 XY gonadal dysgenesis; 46, XY Gonadal Sex Reversal; 46,XY sex reversal; Pure Gonadal Dysgenesis 46,XY; Swyer Syndrome
Parent terms: is a gonadal dysgenesis; is a 46, XY Disorders of Sex Development
Child terms with annotated genes: congenital adrenal insufficiency (1); 46,XY gonadal dysgenesis with minifascicular neuropathy (1); 46,XY sex reversal 11 (1); 46,XY sex reversal 6 (1); 46,XY sex reversal 9 (1); 46,XY sex reversal 4 (1); 46,XY sex reversal 3 (3); 46,XY sex reversal 8 (2); 46,XY sex reversal 7 (1); 46,XY sex reversal 10 (1); 46,XY sex reversal 5 (1); 46,XY sex reversal 2 (1); 46,XY sex reversal 1 (1); gonadoblastoma (2); Myoectodermal Gonadal Dysgenesis Syndrome (2); Meacham Winn Culler Syndrome (1); Anorchia (1)
